# glycine metabolic process

Organism: Canis lupus familiaris
Source: Gene Ontology annotations
Aspect: biological process
Evidence codes: IBA biological aspect of ancestor; IEA electronic annotation

The chemical reactions and pathways involving glycine, aminoethanoic acid.

Genes annotated directly (4):
- GLYAT (glycine-N-acyltransferase): involved in, IBA; IEA
- GLDC (glycine decarboxylase): involved in, IEA
- BAAT (bile acid-CoA:amino acid N-acyltransferase): involved in, IEA
- SHMT2 (serine hydroxymethyltransferase 2): involved in, IEA

Further genes annotated to more specific terms (8):
A0A8I3S8Y2, AMT, A0A8I3N6Q9, SHMT1, AGXT2, AGXT, GCSH, THA1

Identifier: GO:0006544
Synonyms: glycine metabolism
Parent terms: is a proteinogenic amino acid metabolic process
Child terms with annotated genes: glycine biosynthetic process (5); glycine catabolic process (5)
